Organism: Homo sapiens
Source: ChEA3 tissue library, all tissues
Content: genes co-expressed with the factor in samples of this tissue

Co-expressed genes (300):
LIN28A, RCOR2, CLDN6, FGFR1, PODXL, TRIM71, POU5F1, SERPINH1, SEPHS1, ADAMTS7, PTK7, FZD7, RCC2, ZSCAN10, EPHB4, SALL2, VRTN, SPINDOC, TRIM28, CBX2, GPC4, IGF2BP1, CARM1, DBN1, NT5DC2,
TCF3, HES3, NACC1, LRRN1, PHC1, ILF3, DNMT3B, ZBTB12, LMNB2, FBN3, DAG1, ADGRL2, SFRP1, SLC7A3, IGF2BP3, SMO, COL18A1, FRAS1, ABL1, SMARCD1, FIGNL2, SMARCC1, SELENON, SH3PXD2B, TENT5B,
HNRNPA1, CYP2S1, LLGL1, MYH10, RBPMS2, KDM1A, MFGE8, WWC2, TCF7L1, IPO5, CECR2, VANGL2, KIF26A, PHC1P1, FBXL19, LRRK1, FZD2, LARGE2, PKDCC, GPR176, PTPRS, NOTCH3, C13orf42, FSCN1, PCDH1,
PXDN, KHSRP, MDK, CACHD1, EPHA1, PTBP1, MEX3D, PLCG1, NXN, RBPMS, TBC1D16, LZTS2, AIF1L, TUBB, JPT2, PRMT1, VCL, SEMA6A, COL26A1, LAPTM4B, SLC16A1, HYOU1, HMGA1, GLI2, HMGB3,
CHD4, NONO, NECTIN2, GANAB, CNOT12, ARID3B, SALL1, KIRREL1, PTMS, RRAS2, STRN4, PRDM14, CBS, CTNND1, N4BP3, CDC42BPB, YAP1, BCL9, EHMT2, GTF3C1, ZNF219, FADS2, ICMT, AHCY, HNRNPL,
LIN28B, UBFD1, FERMT2, CTNNA1, FKBP10, CD276, MLEC, ZMYM3, TRAF4, RBM15B, HNRNPA0, PBX2, LOC102724560, PFAS, NUCKS1, YBX2, HIP1, HMGA2, LAMC1, CD24, XRCC5, KHDRBS1, TEAD4, CTB-50L17.10, ZC3H7B,
CACNA1H, SHC1, KIFC1, EEF2, PRRC2A, LMNB1, CARHSP1, MARCKSL1, GATAD2A, NFATC4, ITGB5, TRAF7, NASP, SH3BP4, ACIN1, CLIC4, SLC39A1, TSPAN9, SEPTIN10, USP44, RAD23B, CBX1, PLCB3, SAE1, CDC25A,
ERF, ZFP42, HNRNPAB, BCAR1, GLDC, CTBP2, FGD1, SSRP1, SMARCA4, TEAD3, DOCK1, NLGN2, UBA1, MTA3, DESI2, NDST1, TENM3, TJP1, COL4A5, PAICS, NUP205, PELP1, MFAP2, NLGN4X, PHGDH,
SYNGAP1, PARP1, CCAR2, PLXNA1, PTPA, NYNRIN, ZNF423, CAD, HNRNPA3, XPO1, NES, KPNB1, VCP, IGDCC3, NFE2L1, ACLY, ZIC5, LAMB1, ANOS1, RARG, SREBF2, AP3D1, CDH24, TTYH3, HDGF,
FOXM1, JARID2, PRR12, HNRNPD, EXTL3, EIF4G1, CKAP4, FUS, ANKS6, IPO7, RAI14, TRIM24, IGFBP2, HNRNPUL1, SERBP1, KDELR1, ARMCX2, RANGAP1, LARP1, SOX13, MDFI, U2AF2, SIX5, KDM3B, MTA1,
AP2A1, SNX33, BUB1B, CNMD, GULP1, MEST, HHLA1, CKAP5, F11R, ARHGEF17, PRRC2B, UGP2, PRTG, PRKCSH, PCGF2, ARHGAP35, FSTL1, YES1, INCENP, NEO1, TKT, DDB1, DCAF15, KIF20A, HCFC1,
G3BP1, SINHCAF, ARHGEF19, IGF2BP2, HNRNPU, GTF2I, LGR4, SEPTIN2, TBCD, ADAMTS19, EEF1A1, RAB34, PPP1CC, HDLBP, GCN1, NIPSNAP1, B4GALT2, PLEKHA8, VARS1, PRKCI, TIMELESS, L1TD1, LSR, RYK, B4GALNT4

Transcription factor: TEAD2 (TEA domain transcription factor 2)
